Compound: Menadione sodium bisulfite
Species: Homo sapiens
Database: DSigDB
Evidence: PubChem bioassay activity

Targets (5):
- AHR (aryl hydrocarbon receptor): Potency 10.5909 uM; AhR Potency (uM) 15.5454 uM
- AR (androgen receptor): AR Potency (uM) 27.644 uM; Potency 29.8493 uM
- TDP1 (tyrosyl-DNA phosphodiesterase 1): Potency 13.3359 uM
- ESR1 (estrogen receptor 1): ER Potency (uM) 28.1796 uM; Potency 33.4915 uM
- CYP19A1 (cytochrome P450 family 19 subfamily A member 1): Potency 26.6032 uM
